# developmental delay with variable cardiac and renal congenital anomalies and dysmorphic facies

Organism: Drosophila melanogaster
Source: Alliance of Genome Resources disease annotations
Evidence codes: IEA electronic annotation

An autosomal recessive intellectual developmental disorder characterized by congenital anomalies that mainly affect the cardiac and/or renal systems, dysmorphic craniofacial features apparent from birth, and mild to moderate neurodevelopmental delay, usually with hypotonia, delayed walking, impaired intellectual development, and poor speech acquisition, that has material basis in homozygous mutation in the PAN2 gene on chromosome 12q13.

Associated genes (1):
- PAN2 (Poly(A)-binding protein-dependent poly(A) ribonuclease 2): implicated via orthology, IEA based on PAN2 (Hsa)

Identifier: DOID:0070712
Synonyms: DEDCRF; DEVELOPMENTAL DELAY WITH VARIABLE CARDIAC AND RENAL CONGENITAL ANOMALIES AND DYSMORPHIC FACIES
Parent terms: is a autosomal recessive intellectual developmental disorder
